Organism: Homo sapiens
Source: Gene Ontology annotations
Aspect: biological process
Evidence codes: IBA biological aspect of ancestor; IEA electronic annotation; IMP mutant phenotype; ISS sequence or structural similarity

Genes annotated directly (6):
- CNST (consortin, connexin sorting protein): involved in, IMP PMID:19864490; IEA; IBA
- CLN3 (CLN3 lysosomal/endosomal transmembrane protein, battenin): involved in, ISS; IEA
- ACSL3 (acyl-CoA synthetase long chain family member 3): involved in, IMP (has input LYN; has input YES1) PMID:20605918
- ANXA13 (annexin A13): involved in, ISS
- ATP2C1 (ATPase secretory pathway Ca2+ transporting 1): involved in, IMP PMID:20439740; ISS; IEA
- RACK1 (receptor for activated C kinase 1): involved in, IMP PMID:19674157

GO term: positive regulation of Golgi to plasma membrane protein transport
Any process that activates or increases the frequency, rate or extent of the transport of proteins from the Golgi to the plasma membrane.
Identifier: GO:0042998
Synonyms: up regulation of Golgi to plasma membrane protein transport; up-regulation of Golgi to plasma membrane protein transport; upregulation of Golgi to plasma membrane protein transport
Parent terms: is a regulation of Golgi to plasma membrane protein transport; is a positive regulation of protein transport; is a positive regulation of protein localization to plasma membrane
Regulates: positively regulates Golgi to plasma membrane protein transport
